Organism: Mus musculus
Source: Gene Ontology annotations
Aspect: cellular component
Evidence codes: IEA electronic annotation; ISO sequence orthology

Genes annotated directly (1):
- Vegfa (vascular endothelial growth factor A): part of, IEA; ISO

GO term: VEGF-A complex
A homodimeric, extracellular protein complex containing two VEGF-A monomers. Binds to and activates a receptor tyrosine kinase.
Identifier: GO:1990150
Synonyms: vascular endothelial growth factor A complex
Parent terms: is a growth factor complex
